3383-21-9
Homo sapiens, DSigDB

Evidence: PubChem bioassay activity

Targets (30):
- GPR55 (G protein-coupled receptor 55)
- TDP1 (tyrosyl-DNA phosphodiesterase 1): Potency 0.6513 uM; Potency 1.2995 uM
- EHMT2 (euchromatic histone lysine methyltransferase 2): Potency 1.5849 uM
- KCNK9 (potassium two pore domain channel subfamily K member 9)
- ADRB2 (adrenoceptor beta 2)
- DLD (dihydrolipoamide dehydrogenase)
- FEN1 (flap structure-specific endonuclease 1): Potency 70.7946 uM
- IL1B (interleukin 1 beta)
- BCL2A1 (BCL2 related protein A1)
- OPRD1 (opioid receptor delta 1)
- APP (amyloid beta precursor protein)
- GAPDH (glyceraldehyde-3-phosphate dehydrogenase)
- SELE (selectin E)
- BAZ2B (bromodomain adjacent to zinc finger domain 2B): Potency 28.1838 uM
- GMNN (geminin DNA replication inhibitor): Potency 18.3564 uM
- MPI (mannose phosphate isomerase): IC50 9.8436 uM
- KCNQ1 (potassium voltage-gated channel subfamily Q member 1)
- BCL2L11 (BCL2 like 11)
- NLRP1 (NLR family pyrin domain containing 1)
- MC4R (melanocortin 4 receptor)
- GLS (glutaminase): Potency 5.6234 uM
- MCL1 (MCL1 apoptosis regulator, BCL2 family member)
- KCNJ1 (potassium inwardly rectifying channel subfamily J member 1)
- OPRM1 (opioid receptor mu 1)
- PLK1 (polo like kinase 1): Potency 3.7686 uM
- HPGD (15-hydroxyprostaglandin dehydrogenase): Potency 3.9811 uM
- ALDH1A1 (aldehyde dehydrogenase 1 family member A1): Potency 2.8184 uM
- ATXN2 (ataxin 2): Potency 12.5893 uM
- SMAD3 (SMAD family member 3): Potency 15.8489 uM
- EPAS1 (endothelial PAS domain protein 1)
